# ZNF678 (zinc finger protein 678)

Organism: Homo sapiens
Source: ChEA3 tissue library, lung
Content: genes co-expressed with the factor in samples of this tissue

Co-expressed genes (300):
CEP350 ZNF254 RIF1 PHIP BDP1 LCOR ZNF451 BRWD1 LRBA ZNF107 CHD9 ZBED6 ATRX RAB3GAP2 ZNF460 HELZ MGA PHF3 MTRNR2L1 ATAD2B ZNF91 SETD2 FRYL DMXL1 MTR
KMT2C BPTF ASH1L LTN1 ZBTB37 ERCC6L2 BLTP1 ZNF407 MED13 AKAP9 TUT4 ALG10B BAZ2B ZNF292 TPR ALMS1 N4BP2 SP3 ZC3H11A LNPEP ZNF708 FBXL4 ZNF644 TET2 ANKRD36
MTRNR2L12 SETX ZNF81 RANBP2 FER NCOA2 XRN1 CPLANE1 NBEAL1 ZBTB41 ZNF782 ERCC6 VPS13B CEP295 RP11-1023L17.1 ZZZ3 PCM1 TRIP11 CCSER1 ZMYM2 DCP2 ZNF43 USP34 ZNF736 PRR14L
MTRNR2L11 MBD5 SNX13 DOP1A ZNF441 NSD1 MATR3 RBM12B SCAF11 CHD6 UBR1 MKLN1 NOTCH2NLA ZNF141 BIRC6 TBL1XR1 ERBIN SPG11 ZNF510 VCPIP1 CEP290 SMG1P1 CEP97 SENP6 RNF169
SPICE1 PDS5B DICER1 UBR3 NIPBL ELK4 THOC2 PHF20L1 CENPC ZDHHC21 ZNF33A SHPRH PBRM1 SCAF8 GCC2 CLASP2 RAPGEF6 DNAH14 MYCBP2 ATF7IP ZNF124 TAS2R64P DENND1B ATM BCLAF1
PDS5A TOR1AIP2 NF1 ZNF680 ZNF776 AHCTF1 RICTOR MTRNR2L8 ANKRD36B ZFYVE16 RP11-274B21.1 ATR MDN1 ARFGEF1 JMJD1C APC GDAP2 ZNF248 KDM6A PATJ ZNF33B MYSM1 BTAF1 NHLRC2 SMC5
RLIM BRWD3 PHF14 PTBP2 WDFY3 SLF2 LATS1 VPS13C ITPR2 SMG1 FUBP1 ANGEL2 RC3H1 PUS7L UBN2 UTRN USP37 ZNF236 PFN1P2 RANBP17 MON2 HERC1 RP11-157K17.5 ZNF737 DMTF1
KIAA0825 STAG1 PGGT1B LPP RO60 CEP192 U2SURP CDC42BPA RBAK ZNF417 MIER3 PHC3 CNTRL RCOR3 GOLGB1 TET1 USP24 RP11-453N18.1 MBTD1 REV3L TMEM14EP PIKFYVE RTTN UBR2 ZNF117
CRYBG3 SMARCAD1 USF3 FANCM ANKRD36C KDM5A ANKRD26 AC159540.14 TULP4 KIAA1143 SF3B1 TTC21B TASOR VPS13A ZC3H6 SCAPER APPL1 DDX6 GPATCH2L KNTC1 NCOR1 METTL25 RP11-568G11.4 ARHGAP5 UHMK1
TMED8 COG2 KRIT1 IKZF2 TOGARAM1 PPP1R12A ESCO1 MTERF1 SP4 CTPS2 ZFX SMAD5 INO80D CCDC7 CCDC66 ZNF280D YTHDC2 MIB1 SOS1 ANKRD17 CCDC186 NBPF9 MDM4 WRN LYST
TAOK1 MAP3K1 NUFIP2 TRAPPC8 ZNF484 PSMD10P1 LRIG2 CREB1 RPS6KC1 ADGRV1 SLMAP CCNT2 ZMYM4 GPR52 DCUN1D1 ZKSCAN8 ZNF714 ANKRD50 GAPVD1 TBCK TTC3 RP11-255H23.2 EPB41 CHD8 KMT2A
MCM9 CLOCK ATG2B TIGD1 BRAF ARL5A PPIP5K2 ZHX1 MAN1A2 MORC3 DEPDC5 LCORL HEATR1 PDIK1L EDRF1 PRRC2C TASOR2 HECTD2 TRPM7 USP45 EMSY TAS2R30 GCFC2 DDHD1 CCDC144BP
